# primary ciliary dyskinesia 30

Organism: Drosophila melanogaster
Source: Alliance of Genome Resources disease annotations
Evidence codes: IEA electronic annotation

A primary ciliary dyskinesia that is characterized by autosomal recessive inheritance with outer dynein arm defect, recurrent upper and lower airway disease, bronchiectasis, nasal blockages, polyps, otitis media, and variable occurence of laterality defects and has material basis in homozygous mutation in the CCDC151 gene on chromosome 19p13.

Associated genes (1):
- CCDC151 (Coiled-coil domain containing protein 151): implicated via orthology, IEA based on ODAD3 (Hsa), Odad3 (Mmu)

Identifier: DOID:0110624
Synonyms: CILD30; ODAD3-RELATED CONDITION; primary ciliary dyskinesia 30, with or without situs inversus; primary ciliary dyskinesia 30 without situs inversus
Parent terms: is a primary ciliary dyskinesia
